Organism: Homo sapiens
Source: Enrichr library lncHUB lncRNA Co-Expression
Set type: genes whose expression correlates most with the named gene across public RNA-seq samples
Resource: https://amp.pharm.mssm.edu/lnchub/

Genes (100):
- ATP1A3 (ATPase Na+/K+ transporting subunit alpha 3)
- BEGAIN (brain enriched guanylate kinase associated)
- BEX1 (brain expressed X-linked 1)
- BSCL2 (BSCL2 lipid droplet biogenesis associated, seipin)
- CALM2 (calmodulin 2)
- CAMK4 (calcium/calmodulin dependent protein kinase IV)
- CDH18 (cadherin 18)
- CDK5R2 (cyclin dependent kinase 5 regulatory subunit 2)
- CELF3 (CUGBP Elav-like family member 3)
- CELF4 (CUGBP Elav-like family member 4)
- CFAP20 (cilia and flagella associated protein 20)
- CHGA (chromogranin A)
- CHGB (chromogranin B)
- CHRNA3 (cholinergic receptor nicotinic alpha 3 subunit)
- CHRNB4 (cholinergic receptor nicotinic beta 4 subunit)
- CLSTN3 (calsyntenin 3)
- CPLX2 (complexin 2)
- CYB561 (cytochrome b561)
- DBH (dopamine beta-hydroxylase)
- DDC (dopa decarboxylase)
- DGKK (diacylglycerol kinase kappa)
- DIABLO (diablo IAP-binding mitochondrial protein)
- DISP2 (dispatched RND transporter family member 2)
- DKK3 (dickkopf Wnt signaling pathway inhibitor 3)
- DRD2 (dopamine receptor D2)
- DRGX (dorsal root ganglia homeobox)
- ELAVL4 (ELAV like RNA binding protein 4)
- EML5 (EMAP like 5)
- EML6 (EMAP like 6)
- EPHA8 (EPH receptor A8)
- FAM163A (family with sequence similarity 163 member A)
- GATA2 (GATA binding protein 2)
- GLRA1 (glycine receptor alpha 1)
- GNG4 (G protein subunit gamma 4)
- GPR22 (G protein-coupled receptor 22)
- GPRASP1 (G protein-coupled receptor associated sorting protein 1)
- HAND1 (heart and neural crest derivatives expressed 1)
- HAND2 (heart and neural crest derivatives expressed 2)
- HCN1 (hyperpolarization activated cyclic nucleotide gated potassium channel 1)
- HNRNPUL2-BSCL2 (HNRNPUL2-BSCL2 readthrough (NMD candidate))
- IDS (iduronate 2-sulfatase)
- INSM2 (INSM transcriptional repressor 2)
- INSRR (insulin receptor related receptor)
- ISLR2 (immunoglobulin superfamily containing leucine rich repeat 2)
- JAKMIP1 (janus kinase and microtubule interacting protein 1)
- KCNB2 (potassium voltage-gated channel subfamily B member 2)
- KCNT1 (potassium sodium-activated channel subfamily T member 1)
- KIF26A (kinesin family member 26A)
- L1CAM (L1 cell adhesion molecule)
- MAB21L1 (mab-21 like 1)
- MAB21L2 (mab-21 like 2)
- MAGEE2 (MAGE family member E2)
- MARCHF4 (membrane associated ring-CH-type finger 4)
- MRAP2 (melanocortin 2 receptor accessory protein 2)
- NPBWR2 (neuropeptides B and W receptor 2)
- NSG2 (neuronal vesicle trafficking associated 2)
- NTRK1 (neurotrophic receptor tyrosine kinase 1)
- OPRM1 (opioid receptor mu 1)
- PAK3 (p21 (RAC1) activated kinase 3)
- PHOX2A (paired like homeobox 2A)
- PHOX2B (paired like homeobox 2B)
- PLCXD3 (phosphatidylinositol specific phospholipase C X domain containing 3)
- PRLHR (prolactin releasing hormone receptor)
- PROKR1 (prokineticin receptor 1)
- RAB3C (RAB3C, member RAS oncogene family)
- RET (ret proto-oncogene)
- RGS5 (regulator of G protein signaling 5)
- RIMBP2 (RIMS binding protein 2)
- RXFP3 (relaxin family peptide receptor 3)
- SCG2 (secretogranin II)
- SEZ6L2 (seizure related 6 homolog like 2)
- SHC1 (SHC adaptor protein 1)
- SHF (Src homology 2 domain containing F)
- SLC10A4 (solute carrier family 10 member 4)
- SLC6A2 (solute carrier family 6 member 2)
- SLIT3 (slit guidance ligand 3)
- SPOCK3 (SPARC (osteonectin), cwcv and kazal like domains proteoglycan 3)
- ST8SIA3 (ST8 alpha-N-acetyl-neuraminide alpha-2,8-sialyltransferase 3)
- STMN2 (stathmin 2)
- STRA6 (signaling receptor and transporter of retinol STRA6)
- SYP (synaptophysin)
- SYT2 (synaptotagmin 2)
- SYT4 (synaptotagmin 4)
- TAGLN3 (transgelin 3)
- TANC2 (tetratricopeptide repeat, ankyrin repeat and coiled-coil containing 2)
- TCEAL6 (transcription elongation factor A like 6)
- TCEAL7 (transcription elongation factor A like 7)
- TH (tyrosine hydroxylase)
- THSD7B (thrombospondin type 1 domain containing 7B)
- TMEM114 (transmembrane protein 114)
- TMEM179 (transmembrane protein 179)
- TMOD1 (tropomodulin 1)
- TPBGL (trophoblast glycoprotein like)
- TRPC7 (transient receptor potential cation channel subfamily C member 7)
- TSTD2 (thiosulfate sulfurtransferase like domain containing 2)
- TUB (TUB bipartite transcription factor)
- UNC5A (unc-5 netrin receptor A)
- UNC80 (unc-80 subunit of NALCN channel complex)
- VAT1L (vesicle amine transport 1 like)
- VSX1 (visual system homeobox 1)

Gene list: LINC01650
